Term: ICD10:D81
Species: Homo sapiens
Database: DISEASES (Jensen lab), knowledge channel; confidence from 1 to 5

Genes annotated directly: confidence 5, MedlinePlus (8):
CARD11 DCLRE1C FOXN1 LIG4 PNP TAP1 TAP2 TAPBP

Genes annotated directly: confidence 5, MedlinePlus | confidence 4, UniProtKB-KW (9):
ADA, CIITA, IL2RG, IL7R, RAG1, RAG2, RFX5, RFXANK, RFXAP

Genes annotated directly: confidence 4, UniProtKB-KW (8):
- AK2 (adenylate kinase 2)
- PTPRC (protein tyrosine phosphatase receptor type C)
- JAK3 (Janus kinase 3)
- CD3D (CD3 delta subunit of T-cell receptor complex)
- BCL11B (BCL11 transcription factor B)
- ZAP70 (zeta chain of T cell receptor associated protein kinase 70)
- IKBKB (inhibitor of nuclear factor kappa B kinase subunit beta)
- PRKDC (protein kinase, DNA-activated, catalytic subunit)
